Organism: Homo sapiens
Source: GTRD 20.06 (part 6 of 16)
Method: at least one ChIP-seq meta-cluster of the factor in the promoter, -1000 to +100 bp from the transcription start site

Bound genes, continued:
THEM6, CFAP69P1, PROM2, PGK1, AC025257.1, MTAP, RPL31, ANKRD44-AS1, RN7SL604P, DSCR9, LINC02257, GLYATL3, AC126323.6, ATP6AP2, ENSG00000250309, ENSG00000249092, RPL18AP8, TRAPPC12, LOC100419447, ENSG00000188850, FRZB, NAT16, RN7SL530P, C4orf17, AC020913.1,
ENSG00000278887, GPR62, AL033384.2, ENSG00000244265, SLC38A1, UBR1, ENSG00000233081, AC034223.1, SYT1, ENSG00000252839, ZDHHC22, ENSG00000214867, ENSG00000228007, RNA5SP449, KCNG1, HIGD2A, AC010907.1, RAB3A, KCNA6, LOC101926964, LINC01271, ARC, SPNS3, POLR3GL, SPATS2L,
RPS2P53, TPRX1, CISD3, KLF4P1, CCNT2, PIEZO2, ENSG00000275688, ENSG00000281880, RAB40C, ENSG00000218713, ENSG00000266910, JMJD7, ZFAND2AP2, AL109976.1, ABR, ERCC6L, IQCJ, ENSG00000255329, MIR7-3HG, ENSG00000214380, WDR48, TSSK1B, ZNF18, SH3BP5, ENSG00000280560,
AC007686.3, LRATD2, PPM1A, RN7SL125P, CYTH2, ZMYND8, ENSG00000259570, VEZT, DCAF4L2, RNA5SP97, ENSG00000259457, RPS7P8, AMBRA1, ZNF154, LOC100133137, AP000477.1, RCL1, ENSG00000273154, ENSG00000232793, PARGP1, CLBA1, MRPL22, AL135999.3, LOC100420658, SNORA67,
MRM3P1, PDCD7, COX7CP4, ARPP21-AS1, NR1I3, ENSG00000251535, ZMYM2, MZT1, USP32P1, SLC47A1P1, ASNSP3, IFNW1, RPS15, AC026347.1, FMR1, ENSG00000232350, LINC02844, PRMT5-DT, TRMT10C, LINC02728, CAMK2N1, KLHL28, TOP2B, ENSG00000267441, ZNF596,
RPL7AP3, CSH2, ENSG00000251015, AL035250.2, AC023906.2, LRRC75B, ENSG00000275339, LOC124904769, RNU6-916P, AC019197.1, TNRC6B, ENSG00000268400, ENSG00000258759, UBE2Q2P11, ENSG00000253832, MT-TW, REEP2, AGPS, RBPJL, TMEM233, RERG-AS1, PYY2, ENSG00000258114, ENSG00000271315, ENSG00000177337,
AC008937.3, RNU2-16P, ENSG00000279744, PLA2G3, KEL, GAL, AL162713.1, AC012181.2, CD5L, ENSG00000253120, TRPC6P9, CCDC157, LOC105370792, ENSG00000213025, NTN4, SUZ12, AC008622.2, RNU1-33P, ZNF317, ALDH9A1, TRANK1, ENSG00000270868, ENSG00000256196, PDCL3P6, ZKSCAN2,
AP003174.2, MOB2, EXT2, B3GALT9, MILR1, RPS7P3, ENSG00000261227, TRDD1, RRAGC, NKAIN3, ZNF460-AS1, ENSG00000256835, ENSG00000225832, OSTM1, ENSG00000251605, ENSG00000260156, LOC124900376, MAL2, LNCSRLR, PRR15, PSME2P2, ENSG00000261056, AC015795.1, ENSG00000235785, ARIH2OS,
SLC9A7P1, ENSG00000225076, PLXNA2, OR9Q2, TPM3, DCTN2, ENSG00000231353, CCDC38, ENSG00000279491, SLC2A1, ERGIC2, LINC01923, ADGRL3, ENSG00000266802, RN7SL792P, AC025280.1, DNAJC28, RNA5SP468, ENSG00000277511, NUDT3, ENSG00000250376, JKAMP, TRPV4, MIR570, H2BC17,
ENSG00000264527, IGFLR1, AC007014.2, MIR6760, KCNQ3, BAX, LIPN, ENSG00000280396, TM2D1, ANXA13, PLCXD3, TANAR, AC079174.1, ENSG00000236105, CALB1, AC005592.1, ENSG00000224540, MLH3, ENSG00000227097, AL691459.1, EOLA1, SCAMP1, AC125437.1, MAN1A2, ENSG00000251537,
RPS7P4, CHRNA6, LZTR1, CA7, STRA6, RPL5P16, CAPSL-DT, TRIM55, DEPDC5, LINC00494, KRT2, AC092143.2, SNORD114-12, LOC105378305, CD33, AC010983.1, RPL35AP26, SNORA74A, ENSG00000267417, LOC124905069, MYO16, TFRC, AC022784.6, PPM1AP1, ENSG00000283057,
MIR4529, ENSG00000276089, ENSG00000279340, RNU6-1164P, SLF1, FLT3, ENSG00000280717, AP004609.1, ENSG00000214433, AL031709.1, FAM222A, LINC01603, ENSG00000225730, SHISA8, AC005197.1, DROSHA, CDHR1, PHLDA2, EN2, C16orf89, ENSG00000263627, LOC124900886, ENSG00000270929, MYADML, CCDC137,
PYDC1, LINC02481, AKT1S1, LOC124900192, DKC1, ACTR8, IGF2-AS, IPO8, MIR365BHG, ENSG00000230932, ULK3, DENND1A, AC005703.1, TRAPPC2, AL732314.4, AC007879.2, RNF213, MIR6783, HEG1, ENSG00000266891, ENSG00000199523, ENSG00000224971, ENSG00000243280, RNU6-277P, OR55B1P,
AC245014.1, AC093083.1, ENSG00000259192, FAHD1, Z82244.2, PPL, KDM4B, ZNF793, AC005332.4, ENSG00000201458, MAGEA11, CD300LF, SEC14L1P1, SPMIP10, HSPD1P10, ELOA-AS1, MIR548T, ARPC1BP1, LINC00424, LINC02499, SCOC, FAM135A-AS1, CCDC120, COQ8B, CDC123,
ENSG00000224988, ZNF12, NEGR1-IT1, AL021391.1, AC018553.2, CCDC137P2, IL4R, CRIM1-DT, CUEDC1, ODAM, CCDC91, MTND4P9, MAGED1, NFIA-AS2, LY96, HP1BP3, AC073389.1, FBXO28, ENSG00000254553, ST6GAL1, MRPS2, ENSG00000214204, ENSG00000224220, THBS4, ASCC2,
AC011466.1, GTPBP2, CAMP, SLC35G5, RNU7-20P, LOC105375589, C8orf34, ENSG00000253882, AL357140.2, AL050320.1, KL, SLC35B4, ENSG00000280265, PALB2, NCAPH, MIR4715, ICE1, IGLV4-69, ENSG00000276185, ZNF519, DIRAS2, LOC100507053, LURAP1, CLCN5, BCL6,
ENSG00000249565, ENSG00000224078, ENSG00000258446, ENSG00000233448, WDR59, CLASP1, SACS-AS1, ELK2AP, SUN5, PYGO1, ENSG00000254706, GALNT7, ZNF528, SNORD114-27, DPY19L2P1, STT3B, AC103993.1, OXCT1, AL353803.4, ADGRG5, LOC119746555, RNA5SP210, ZNF143-AS1, SOX18, UTP6,
TPH2, LOC100421622, LOC124902076, MIR489, MTND6P4, ENSG00000246596, ENSG00000237887, AC116158.2, AC008592.2, FAM111A, KMT2E, RPL32P19, GBP7, MTUS1, HSPE1P24, AC130343.2, RNU6-572P, ENSG00000232104, H4C7, CASZ1, TMEM120A, DNAJC15, SPAG8, CIP2A, AP002856.3,
PRR13, POP5, HSDL2, ENSG00000108442, NLRP12, SAA2-SAA4, EXO1, SLC6A9, KRT39, TUBB3, RNU6-1234P, LINC02991, ENSG00000236146, CFAP65-AS1, CDC42EP2, RPL37P19, PAPSS1, BLM, LOC124900551, KRT14, FAM13A, OR10G7, PTCH1, CNTNAP2, MTND5P5,
CKAP2L, ENSG00000206832, BCAT1, POU6F2-AS1, TGFB3, RNA5SP340, ARHGEF2-AS1, NFATC1, ENSG00000241358, LOC105375875, VN1R4, ST8SIA3, GATA6-AS1, LMTK1, C2CD2, RPL21P43, SNORD1B, MED12, ENSG00000231931, ENSG00000202093, AL121655.1, SDCBPP3, THAP9-AS1, DPPA4P2, GEMIN5,
AL359382.1, ZCCHC10, RPL21P52, SORL1-AS1, THAP3, MRPS21, CD163, MANEA-DT, ENSG00000260576, ALDH5A1, ENSG00000251112, PRLHR, RPL34P11, PRAM1, ENSG00000258513, ASB9, NEUROG3, MYOZ1, ENSG00000257052, ZNF233, NBPF19, KCNJ8, RBP7, AC073957.1, AL356488.2,
PRPF39-DT, RNU6-786P, ENSG00000213026, LOC105374943, ENSG00000275515, LINC01913, ENSG00000213592, CRIP2, AIPL1, ENSG00000218173, ANKRD20A18P, LOC101928093, PIGZ, LOC105372441, TIALD, AC090246.1, AL357054.3, SLK, RILPL1, ENSG00000273184, RPS15P2, RNA5SP458, RNA5SP152, ARSH, ENSG00000250603,
SLFN5, AC022558.3, RNU6-86P, ENSG00000258011, RPS13, LOC100505985, LINC01074, TMEM198, ENSG00000248702, PELI3, ZNF467, AC008763.1, SNORD60, LINC02561, MUC13, POLA2, PPP2R5CP, CCDC102A, ADAMTS2, ZNF321P, MIR4540, ZMYM6, XXYLT1-AS1, LOC124900364, ANKRD18FP,
ENSG00000257289, ACTBP14, ENSG00000266501, ANO2, ENSG00000236681, RPS18P5, GSE1-AS1, USP8, RN7SL306P, AL162574.1, MAGEB2, METTL27, PEX26, ICAM2, ARHGAP21, LIME1, ENSG00000227068, DPH5-DT, ENSG00000219298, KATNAL2, MIR6088, HSF2, ENSG00000223628, AC123595.1, ENSG00000212717,
CEP104, AC087280.2, AC004233.2, RNASEK-C17orf49, LINC02734, ETV4, RN7SL655P, DIS3, LOC101929488, ZNF512, VPS9D1, ENSG00000280217, C4BPA, MIR4744, LOXL1, DIPK2A, AC010486.2, BHLHA15, RPL5P18, AC091182.2, ZNF346, DNAJC25, ABCA12, MIR218-1, NOMO2,
ST13P19, CDC45, ZNF578, LEF1, ENSG00000235214, ENSG00000248202, TPD52, AL158042.1, ENSG00000254286, LINC02518, ENSG00000250914, LHFPL6, PDZD4, ENSG00000229048, LINC01721, KRTAP4-2, MMP2, AL049840.5, ENSG00000225505, CIMIP2A, MIR562, PSTPIP1, ENSG00000259440, ENSG00000224172, NACA4P,
GPR65, ENSG00000274884, ENSG00000268889, CDON, APBA2, LRP1B, RNY1P9, ANKRD10, PSMC1, HAVCR2, SNORD6, CWF19L1, MAP7-AS1, ENSG00000228600, ACP3, ENSG00000204528, LINC01115, LOC105374516, IFITM3, NTSR1, LOC124904546, KBTBD3, AL357127.1, GABRA3, AC107220.1,
ENSG00000236216, TRBV29OR9-2, ENSG00000218180, DNALI1, ENSG00000253496, MYF5, COL5A1, HACL2, MIR222, KRT6A, ZNF518B, DLEU7-AS1, LRRIQ4, ENSG00000270665, LOC102724551, ENSG00000230330, AC099676.1, ANXA10, NSMF, ENSG00000234699, MIR762HG, HIP1, DRD4, RABEP1, ENSG00000225871,
SOCS5P4, ENSG00000270706, RNU5E-6P, KIR3DX1, IBA57, AL138963.1, ZRANB2-DT, ARHGDIA, PLEKHM2, ENSG00000245322, ENSG00000167774, IFT54, ENSG00000275997, AP007216.1, TMEM267, MYH3, DUSP12, FMC1-LUC7L2, DRC7, OTUD4, PDCD1, H3P7, AL022329.2, ADIPOQ-AS1, LINC01104,
GTF2IRD2B, PRPF3, RPS5, CASP4, KIF15, ENSG00000250850, LINC02396, PHGR1, C3orf62, ENSG00000224476, ENSG00000250658, IFNL2, SIRT7, AL035541.1, NTSR2, CALCP, ENSG00000218274, RPL7P52, ENSG00000234680, TMEM18-DT, AC004982.1, ENSG00000282968, DNAI4, AC022898.2, SYT10,
RAD21, STX12, ENSG00000242162, CCL28, MICU1, ENSG00000261804, ENSG00000260608, ENSG00000226435, ENSG00000264029, SLC39A13-AS1, AGT, LINC01492, EPOP, ENSG00000267352, C9orf57, SPATA6, ENSG00000270815, ARHGAP31-AS1, ENSG00000235628, MPC1, ENSG00000232230, SNORA75, AC002511.1, AC004063.1, TUBB8P4,
ZC3H6, SACK1A, RPL12P25, AC005845.1, DDX11L5, ALDH3B2, ENSG00000231079, LINC01592, HAND2, RTEL1-TNFRSF6B, NR2F1, ENSG00000248015, AC015967.1, ENSG00000227632, RNA5SP414, USP3-AS1, ABCB8, RPL31P49, LRRC73, ENSG00000231264, CA2, CACNA1D, EML2-AS1, RNU6-672P, TMEM54,
XPNPEP2, KATNBL1, NXPH2, CYP2F1, RN7SL388P, RN7SL502P, ENSG00000229886, D2HGDH, ENSG00000275468, BUB3, LINC01700, ENSG00000248216, RPS11, SLC39A6, ABRAXAS1, RDM1, RPL27AP4, ENSG00000248999, TUBBP6, ANGPTL1, AL008718.3, MIPEP, ENSG00000240919, RAX, AC016722.1,
TRPM8, FBXW7, ABI3BP, ENSG00000233524, SP9, MED24, ENSG00000175779, BX284656.2, SRSF12, RPL9P30, ENSG00000245750, MTCO3P24, ENSG00000231643, XKRX, CLDN5, SGSM2, ST20, DOCK8, BCAM, ENSG00000267676, CIRBP, AC008764.7, SPATS1, ENSG00000279985, OBSL1,
RNA5S17, UCMA, PCDHA5, ZNF571-AS1, ENSG00000270084, ENSG00000224331, RNU6-1023P, PIAS4, CEP63, NUF2, TSPAN2, GAPDHS, AC007679.1, IGFBP3, PLPPR4, ENSG00000231529, AC092071.1, ENSG00000242660, ENSG00000251587, RNU6-416P, TBKBP1, FAM43B, HNF4A-AS1, TIPE2, SNIP1,
ENSG00000274930, ENSG00000202217, SNORA30B, UBASH3B, BEND6, OR56A7P, AC053503.4, CBFA2T3, ZNF419, LINC01612, ENSG00000261582, CASKIN1, ENSG00000247872, TBK1, ENSG00000264907, ENSG00000255311, NAA10, PPFIA3, ENSG00000232756, NAT9, KISS1, KLHL4, ENSG00000279472, GTF2A1L, AC138932.2,
AC093911.1, RN7SL749P, AL158069.1, UBXN1, RNA5SP472, ENSG00000279407, LINC00964, RGPD3, BEND4, ENSG00000233943, AC090206.1, AL513542.1, CLDN3, ENSG00000231395, CTSF, PCDHA14, SNX10-AS1, VSX1, AL390961.2, CHST2, ENSG00000217331, ELOF1, MCF2, ENSG00000275387, CRACDL,
AL356299.2, PIP, LOC101927839, OLA1, ENSG00000269243, ENSG00000267287, LOXL2-AS1, TMEM167A, RNU6-250P, AL121578.3, PRSS48, ENSG00000250672, ARHGAP31, TYRO3, SREBF2, LOC124903233, LINC01779, EML1, CLDN14-AS1, ENSG00000266283, LOC105371580, SRI, LINC03143, ADGRL1, ENSG00000239500,
AC083880.1, HCRT, RN7SKP175, TRIM16L, ZNF771, ENSG00000261595, TRPM3, ENSG00000232504, C1QTNF1, AC005632.3, ENPP7P3, ENSG00000235028, ENSG00000215838, AC008280.3, CDK5R1, DAP, RPL21P7, RPS29P22, CAMKV, AC105219.2, ELOA2, HMCN2, ZBTB38, CYB5D2, ZNF486,
LINC02363, ENSG00000253335, ENSG00000224943, AC008406.2, PTPRT, AC067817.1, ENSG00000253563, SRRM1P1, LOC124900177, DIPK1C, SNORA31B, RN7SL415P, SYN3, MIR412, EOGT, ENSG00000276388, RNA5SP415, OR52N3P, ENSG00000278621, ENSG00000259155, ENSG00000260302, LOC100422519, IKBIP, PRKAG1, TF,
LOC100287243, PSMC3, MIR3168, CENPC, KRT10-AS1, CEACAMP9, AC135048.3, CNOT6L, ENSG00000229083, AL162725.2, TRGJP, ZSCAN25, GLRA2, PANK1, ENSG00000274827, IL9, ENSG00000272438, LOC124900178, AC245519.2, ALDH6A1, ENSG00000212952, SIDT2, RNU6-100P, ENSG00000249901, GPC1,
IRX2, ENSG00000255182, RCHY1, ACOT6, AC013714.1, H4C13, POLQ, AC011518.1, ERMN, ENSG00000262678, ENSG00000250728, TSC22D1-AS1, FAM187B2P, TMEM237, PDE7B-AS1, CSTF2, ENSG00000227370, MPP3, CRAMP1, MST1L, RPS26, HOXB4, ENSG00000278388, ENSG00000279271, IMPDH2,
ENSG00000229115, TTC12-DT, SNORA70G, DUOX2, ENSG00000271215, VRK2, FAM133B, AP001412.1, LAMB3, AL135902.2, MIR3116-2, ENSG00000246283, LENG8, LINC00605, LOC100419572, YARS1, LOC124901507, RPL23AP5, DRC5, AL359636.2, MIR5707, TNFRSF1B, TCP11L1, TMEM196, EIF4A2,
ENSG00000237655, NAB1P1, KCNJ4, SIGLEC11, ENSG00000265690, HYOU1, BNIP3L, ENSG00000215840, TRIAP1, ENSG00000258999, ENSG00000278572, LOC285638, FOLR3P1, RRM2P2, C12orf75-AS1, DARS1-AS1, AC093865.1, GLOD5, LINC02742, LNX2, NFATC2IP, ENSG00000256825, LINC00880, C4orf36, RNA5SP137,
WDR37, UTRN, MIR4522, TFAP2A, AC091887.1, AL133346.1, ENSG00000258982, ADM, AC105137.2, LOC100288001, GRK3, PPP1R8P1, AL117341.1, KANK2, LOC124900229, GFY, ACOT4, ENSG00000283142, CLIC1, SALL2, DNAH11, VSNL1, ZBTB25, RNU6-1203P, AC127496.4,
AC004839.2, NCALD, IQCK, AC010320.1, MMP17, LOC105371773, ENSG00000270776, RBAK, AC092653.1, ENSG00000236550, KATNBL1P1, C3, BTBD16, A1CF, BNIP3P38, ENSG00000237874, NPTX1, C4orf46, RPL24P4, DTYMK, LINC01818, CPED1, ENSG00000256667, PLAGL2, WDFY2,
WWP1-AS1, STAG1, ENSG00000248288, RPL36P10, STIL, MED28P6, SPMIP2, TIMM21, AC027288.1, RBBP6, KIF23-AS1, CNTN4, ENSG00000278987, ENSG00000272410, RNU6-170P, ZNF581, RASA2-IT1, PHC1, RPP14, SF3B3, CSRNP3, SMIM29, RECQL4, MMUT, ENSG00000258633,
MIR4434, SIK3, ID4, ENSG00000226632, ENSG00000256779, MYO1B-AS1, NCSTN, SLC37A3, SMAD2, ZSCAN12, ENSG00000253666, CTBP2, IL7R, LNCOC1, ENSG00000270200, RNU6-1113P, CRYZ, ANO6, NACAP2, HIRIP3, LAMP2, ENSG00000228121, AC090971.5, SFMBT1, RPL5P3,
ZFPL1, SLC5A5, IL5RA, AC100778.1, APMAP, MOGAT2, AC099794.1, ASPH, SLC43A1, P3R3URF-PIK3R3, ENSG00000132204, PMEPA1, ENSG00000223117, RUVBL1-AS1, ANGPTL4, UCN, LRRC47, RPS11P1, AL445647.1, SHMT2, SPAST, ENSG00000259953, APBB1IP, ANKRD13D, MIR15B,
ZNF436, LINC00921, AL121988.1, ENSG00000255050, HCFC2, RBL1, IWS1, BCRP9, H2BC21, MIR6507, ENSG00000280003, RABAC1, PPP2CA, ENSG00000235501, QTMAN, RN7SL101P, TFIP11, TMEM234, LOC124907725, TRIM35, ENSG00000262031, CCNO, ENSG00000271714, ENSG00000230026, LINC02391,
LOC105379342, LINC01111, AC087463.1, SERTAD1, RAB36, ENSG00000169075, CTIF, AC106028.5, AC114814.1, SYT16, NUTM2B-AS1, ENSG00000279063, AFP, SLC2A9, RNVU1-31, ENSG00000253439, PLSCR4, ENSG00000258186, AC025278.1, FANK1, ENSG00000111780, PCDHA11, AGPAT1, ENSG00000261882, FAS,
AC144450.1, ENSG00000259555, AC092436.3, AC026333.3, CCDC150, MYOCD-AS1, ADGRG7, LOC105377603, BRIX1, ENSG00000227671, AC121320.1, ENSG00000233870, ENSG00000228014, CACNA1C-IT2, C16orf95-DT, EPB41, EIF4E3, LOC124900271, POLR2F-AS1, RIC3, LOC124909425, ENSG00000260624, ANKRD20A11P, ENSG00000248528, AL390243.1,
LINC02067, TIE1, ENSG00000276490, ARFGEF3, ENSG00000267268, ENSG00000248780, MTND4P12, ENSG00000261197, AC019257.2, GGA1, ENSG00000283563, ENSG00000224252, MYBPHL, AC027290.1, ENSG00000250885, CTSW, AC022447.6, LINC02401, RPS3AP25, ENSG00000237439, NAALADL2, IL9RP4, ENSG00000266994, LINC01919, BLOC1S6,
RPL21P13, LINC00691, RNU4-44P, SNORD70, ZDHHC16, ENSG00000217950, BMP2K-DT, CREB3, SKP2, AC022167.1, CSF2, AC009090.3, ENSG00000235218, CCDC28A-AS1, C7orf33, IL22RA2, AC003092.1, AC114939.1, AC005774.2, FTH1, RPL21P27, ENSG00000271380, CALHM2, RGL1, ARL9,
PRKCE, ATP6V1G1P4, SOCS3-DT, ENSG00000234535, DRC12, LOC100419515, ENSG00000142539, TIMM29, ENSG00000241777, RPL24P3, ENSG00000260352, ENSG00000233966, LINC02631, CCDC34P1, TRCG1P, ENSG00000232027, MYSM1, RNF17, AL161938.1, ENSG00000243167, RUFY1-AS1, ENSG00000283460, EI24P6, ILRUN, IVNS1ABP,
GPATCH2L, TRIM33, STRN, SNX1, AZU1, GAS7, SSX2IP, SLC35A4, ENSG00000251638, ZNF271P, HNRNPAB, PATL1, HIST2H2BB, PRR29, YTHDC1, TRIM71, RGN, GPR139, WDR19, WDR43, PRAME, LOC101929305, SMYD2, RNU6-165P, MRNIP,
MTF1, ENSG00000246851, CCN4, AL356017.1, NRGN, LOC100533643, ENSG00000230715, ZNF248, MIOS, ERICH6-AS1, LEPR, GNA11, AL117332.1, H3C9P, ENSG00000277748, EPPK1, BICD2, ATP8B2, ENSG00000218198, FPGT-TNNI3K, ARRDC1, AC244453.1, CEND1, AC008080.2, ENSG00000169093,
RPSA, LRIG1, ENSG00000280171, HIP1R, PTH2R, AC092800.1, ENSG00000257078, AF127577.1, TSPYL5, DSG2, RNU6-57P, ATP5F1D, RNU6-163P, WEE2-AS1, ENSG00000279268, BORA, KIF9, RNU6ATAC7P, AC130456.1, ENSG00000279567, GTSF1L, CFAP36, DZIP3, AGTR1, UICLM,
RNU6-1093P, SFTPA2, NPHS2, AL135924.2, ENSG00000234713, INAVA, AC009163.7, RCOR1, AL157937.1, RALB, AL355834.1, TSLP, MYO1B, ENSG00000234663, C11orf58, LINC01460, NUP160, SFXN3, MORC2, RN7SL123P, AC011005.4, ENSG00000264655, TFEB, ENSG00000259032, RAB5IF,
ENSG00000269388, ZBTB11, GCLM, TM4SF18-AS1, LINC01252, AP1S1, BX255925.1, PSIP1, SLC38A4-AS1, ENSG00000278983, CFAP61, ENSG00000267881, EGOT, WDR35-DT, MTND4LP13, ENSG00000219702, ENSG00000273767, STK36, CHRNA7, SHE, IQCE, RPIA, OSBPL1A, RPL23AP3, KRT42P,
CMPK1P2, DSC1, SMARCB1, RPS18P14, FOLR1, LINC00334, PLEKHA3, AC022144.1, AL161421.1, RAP1A, AC091044.1, PGAM5, DMKN, ZNF37BP, APPBP2, RNU6-1115P, CTH, MIR941-5, CTSS, SLC61A1, C5orf34, ENSG00000235352, GRM5-AS1, ENSG00000228750, SGCE,
ENSG00000268266, ENSG00000224121, LATS2, EEF1AKMT2, COA4, GDI1, LINC00479, TMA16, HMG20B, RIMS2, MIR4681, AC009097.2, MIR3926-2, MSGN1, GIT2, ENSG00000265342, ENSG00000278330, AL355870.1, ACTR3C, IPO13, OLFM4, PCDH10, TMIE, ITGA8, ENSG00000258743,
MEN1, IFNE, APOBEC1, ENSG00000278448, ENSG00000204434, GAS6, ENSG00000227028, STAT2, CCDC146, AC007570.1, ENSG00000279958, TNFRSF10D, AC007922.2, LOC646012, DNASE2, AC068134.2, FTX, RAB22A, RNU6-123P, ENSG00000228161, NUMA1, AP006565.1, ENSG00000274173, PARPBP, GARIN5A,
ZBTB41, ENSG00000258941, RNVU1-34, ENSG00000228814, FLOT1, RPS15P6, LOC105372480, LINC02530, NXT1, AL442067.2, RNU6-435P, DNAJB3, ETV2, ENSG00000253966, AC022916.1, TMEM50A, UBE2D1, FEM1B, ENSG00000272277, RNF146, LYLDT1, THOC1, AC092120.1, RTN4IP1, HYI,
NAV1, ENSG00000231665, NOL4L, TMEM256P2, TUSC1, TRNP1, MIR3124, GRK6, RPL10P1, IGHV3-74, AP001094.2, GAREM2, PHLDB1, MIR6757, UNC93B1, ENSG00000254678, ENKD1, ZSCAN22, RNU6-807P, LINC02981, RPL5P30, ENSG00000242267, BBOF1, SIRT3, NFKBID,
SMIM22, ENSG00000226220, SACS, SLC27A5, LINC02251, DTNB, LRRC52, C17orf67, ENSG00000234758, MAG, ZNF507, ENSG00000224263, NACA3P, ENSG00000214823, CFTR, UNK, ITM2C, RNU6-792P, RNA5SP22, LINC02097, ENSG00000243930, ENSG00000258290, METTL3, NUDT22, ENSG00000258968,
AMOTL2, LINC03020, LINC01988, ENSG00000271980, ENSG00000226523, HEYL, NRBP1, RPL21P87, AL160411.1, RNU1-150P, ENSG00000231072, AC024075.3, LINC02244, KIZ-AS1, TMEM41A, SYNM, SLC6A15, LRR1, MPDZ, ENSG00000250890, ENSG00000265451, TSPAN3, RNA5SP379, PDLIM7, RNA5SP441,
RNU7-3P, FTL, CNP, LINC01780, LINC01541, ENSG00000243531, AL355312.2, AC011901.1, ZNF383, RNU6-1106P, SCARNA3, ENSG00000237072, ENSG00000255409, MIR5689HG, RXRB, BRSK2, GJD4-AS1, SCAF11, RNU6-239P, OTOG, TUNAR, BRCC3, SNORA61, LOC100287014, LRRC8A,
KCNQ2, SDC1, SERPINB11, CLDN1, CSNK1A1P1, AC010201.2, CIDECP1, LOC105376292, ENSG00000229922, DEPDC4, DKK2, ZNF691, R3HCC1, KIAA1671-AS1, ZC3H8, LINC01366, AL078587.1, ENSG00000225205, ENSG00000272660, FBLN5, ENSG00000235748, TUBB, RN7SL72P, ZBTB20-AS3, UQCR11,
MIR2113HG, SLC2A14, AQP6, ENSG00000256221, ATG4D, PPIL3, GCSHP2, EIF3H, LINC00974, ENSG00000230990, ASAP1, RMI1, SH3BP2, LINC01973, RWDD2B, AP001880.2, H4C8, WHSC1L2P, ENSG00000180389, NCAPG, ENSG00000236307, RPL7AP64, BLNK, AL139383.1, PADI6,
LMO7, MIR5582, BCOR, COL28A1, AC126121.2, AC067930.1, ENSG00000180385, SCAMP1-AS1, AC020907.4, MIR4538, HSP90AB1, KLF5, ADH5P3, SMKR1, RPS12P7, ENSG00000250568, ENSG00000254100, RTKN2, ENSG00000231516, ENSG00000235734, MIR550B1, AC104640.1, TAF1B, ADGRB1, AP003071.3,
KRT18P5, ENDOD1, CRISP3, ENSG00000228804, ENSG00000251778, ENSG00000272721, SELENOF, GCK, ENSG00000202099, BCAP29, ENSG00000267760, LRP5L, IGSF11-AS1, ENSG00000270798, H3C13, ENSG00000259703, ENSG00000174495, LEMD1, AC090952.2, AL355483.2, KRT18P64, LINC01410, BISPR, ELOB, PKD2L2,
GPER1, ENSG00000217862, ENSG00000232431, CDK2AP1, RPL27P10, FAM240A, YBX1P7, ENSG00000257725, LETM1, HSBP1, ENSG00000272192, SEPTIN9-DT, MIR1269B, TEX15, CARS2, ENSG00000233720, LRRC3C, FBXO41, ENSG00000259022, ACTL7A, LINC02235, SOCS5P5, URI1, TRAJ41, DBX2,
ENSG00000260870, ATP6V0E2-AS1, ENSG00000282933, NUDT16L2P, ATP1B4, ENSG00000230913, STEAP3-AS1, LOC105369885, HYKK, YWHAQP9, ENSG00000264943, MBD4, LINC00989, ENSG00000279266, ENSG00000276958, RN7SL624P, RNU6-957P, ANPEP, LOC124904983, SNX24, ENSG00000232606, AL136295.6, ENSG00000277496, MIR4421, ENSG00000231304,
MIR6133, ITGB7, LINC01121, F10-AS1, ENSG00000278454, PSMB3, RNU6-560P, LOC728488, ATAD3C, HOXC10, AC005324.5, LINC02502, TASOR2, GCG, HORMAD1, RN7SKP125, CYP39A1, ENSG00000198788, AL121970.1, RPAP3, LINC00254, ENSG00000236592, AP005432.1, LINC01956, ENSG00000249435,
SEC23IP, SMIM10, RALGPS1, AC005906.2, FBXL5, OAZ2, LINC02661, SPTLC1P1, PAQR4, RHEX, PAOX, LOC100133316, ENSG00000215381, ENSG00000238251, AL049552.1, LOC102723566, AL645608.2, MIR583HG, AC007308.1, GSK3B, MTCO1P21, USP50, ADAM28, ENSG00000229259, AC005695.3,
RXYLT1-AS1, NAA20, ENSG00000240914, ENSG00000233124, ARHGEF17, ZBED3-AS1, MAP3K9-DT, NDE1, SCAI, SLC26A11, FAM124A, SAP30L-AS1, ZCRB1, ENSG00000238076, MRPL51, ENSG00000226440, RN7SL630P, ABCA3, ENSG00000235901, CLEC20A, RNU6-21P, SNORA68, ENSG00000233007, BMP8B, ENSG00000261395,
PTCRA, PPP1R8, PPP1R3F, YES1, AC093639.1, B3GNT2, LOC105372703, EVI5L, ZNF300P1, MLLT3, NREP, RPL36AP35, LOC401703, RNF5, PIK3C2G, RPS8P7, AC034154.1, CCDC178, KRT18P59, CNTLN, EXOC3L4, AC013724.1, MAST4, ENSG00000272556, ENSG00000219700,
SUGT1, LOC124904808, AK8, ING5, FAR2P3, ACTN1-DT, SOWAHA, ENSG00000196096, SNORD1A, HNRNPF, NUP58, RNF212, MIR3921, LINC01411, ENSG00000224758, ACTL6B, METTL22, RPL10L, ENSG00000274197, RNU6-839P, DYNLT2, AC108134.3, C1QL3, ABCE1, MDM4,
ENSG00000258915, AC093821.1, BSN, STEAP2-AS1, ENSG00000223787, RPL24P7, AC114812.2, AC100871.2, PLAU, AC007036.3, AL596325.2, MIR137HG, RNU6-836P, HCAR1, SPINK1, RNU7-8P, PHKB, ENSG00000258465, SPATA3-AS1, LOC124900428, RN7SL296P, MAMDC2-AS1, LYSMD1, AC119868.2, WNT2,
HOOK2, ANKRD12, ADAM6, CLIC5, CYS1, ENSG00000234233, GAK, NTN5, ENSG00000250984, ENSG00000250316, INTS9, ENSG00000228236, GUSB, LHX8, MIR2278, ADD3-AS1, MAP4K3, ACVR1C, TRIM39, ENSG00000280334, CCDC194, UQCC4, LOC124900186, PTPA, AC007405.2,
ZFAND1, FAM81A, LINC01427, FCHSD2, NFE2, ECD, ENSG00000225122, VSIG1, UBE2D3, ENSG00000272346, TBC1D32, ZSCAN32, YOD1, DEDD2, AC244034.2, TOMM20L, ENSG00000230731, DPYSL3, ENSG00000229858, MROH7-TTC4, PPP1CA, MALT1-AS1, MICAL1, TPTE, AGBL4-AS1,
LOC646548, LINC02614, ENSG00000257885, ENSG00000176222, AC008734.2, ENSG00000215184, LINC02624, PPP1R10P1, PIK3C2B, ENSG00000261647, ELOC, ENSG00000245768, RNF19B, LOC100421087, POU5F1, ENSG00000265136, FZD7, SV2B, ENSG00000274520, WDTC1, WBP2NL, ENSG00000238286, LINC01339, BOLA3, CD3E,
ENSG00000271680, C15orf40, AC105020.1, SEZ6L, FTCDNL1, RYK, SNORD49A, MGST1, ANAPC11, ENSG00000282855, GALNT14, ANGPTL3, ENSG00000235701, CACNA1H, AC004470.1, SH2B3, AC020891.2, ENSG00000242791, ARHGEF7-AS2, AC003992.1, C1orf198, LOC100287808, NAGPA-AS1, ENSG00000267587, ENSG00000250339,
SULT1C2P2, ENSG00000225943, ENSG00000272389, TRIM28, AC084781.2, LUARIS, NCAPGP2, ENSG00000260706, MRPL21, SNORD65B, TUBA8, ENSG00000170409, EVPLL, MIR4726, RNU6-88P, KIF19, SLC6A1, KCNF1, CLDN22, AL049747.1, ENSG00000271101, OR2AM1P, DOT1L, ENSG00000260148, ENSG00000230807,
H2BC20P, ENTR1, ITGA4, DUX4L45, RNA5SP432, LINC01404, APCDD1, SEMA6B, LINC02028, HNRNPD, SNORA70I, ENSG00000270610, HS6ST3, CEP120, MIR3619, LOC124900264, AC027088.2, F13A1, LILRB1, NCKAP5-AS2, ENSG00000250385, FAM107A, ENSG00000278234, PDZK1, ETNK1-DT,
ENSG00000225169, ENSG00000248374, AC027688.2, ENSG00000233528, RPL17P17, RNU4-78P, CCDC185, C1orf21, AC005999.1, GNB5, RPL21P98, CA12, MIIP, HAPLN4, NDUFA8P1, VSTM2L, AC022596.1, YEATS4, HSPA13, SYT17, ENSG00000229282, ENSG00000283143, AC078846.1, GOLGA8B, HSPB3,
KLF14, ACSM5, RNU6-99P, AC011472.4, ENSG00000231154, RPL31P34, LRIG3, TSPAN33, TMEM217, ENSG00000254884, RAD51D, TLCD5, PIGV, ENSG00000259142, TAS1R3, MIR4270, LINC00243, ATP5F1B, AP000593.3, ENSG00000259929, MID2, OGDHL, AC080078.1, ENSG00000233872, ING1,
BCL2L14, BDKRB2, CDT1, AC005262.2, ENSG00000281855, ELOVL6, ENSG00000270591, H2BC27P, AL445649.1, ARL3, ARG2, ST18-AS3, ENSG00000259750, SDR9C7, CFAP161, IYD, PPP2R3C, ENSG00000270488, ENSG00000272299, LOC107987282, AL450344.3, ZBTB48, RN7SL811P, AC093620.1, RNU7-116P,
ENSG00000235926, BCKDHB, SESN3, ENSG00000277694, AC018742.1, OR1X1P, TYW1, CAPRIN2, TRIM37, MRPS35P2, TPTE2-AS1, TMEM25, RPL6P10, TMSB15B, CYP3A51P, AC104461.1, ENSG00000234279, AP000654.1, SMARCC1, ENSG00000203321, LIPE, AC007128.2, MMGT1, AC083843.2, PPFIA2-AS1,
RNU6-378P, C9orf152, PLAC1, AC091153.2, IPO9-AS1, AC006581.1, HOXA3, STIM1-AS1, APELA, FGF14, COL27A1, ENSG00000236710, PUSL1, Y_RNA, LINC00520, PKD1L3, KRTAP4-7, ADRB2, CCN3, ENSG00000258457, AL161668.1, DCST1, MRPL3, AC008440.3, CENPS-CORT,
AC007991.3, NACA2, ENSG00000220695, DYNC1H1, ENSG00000225522, RPSAP52, B4GALT7, ENSG00000227834, DHRS7B, AL645941.1, DNAJA2, ATF1, ERG28, ENSG00000282682, PABIR3, NPSR1, KLK12, ENSG00000283549, USP3, ENSG00000213061, SLC35E3, SOX13, CIBAR2, CYP19A1, LPIN1,
ENSG00000251666, PACS1, LOC101927702, RPS15P8, CCDC134, MIR3659, RNF141, AC016597.2, SLC27A2, ENSG00000227175, AL451074.5, AURKBP1, LINC02613, ADI1P3, ENSG00000259319, LINC01264, SORBS2-AS2, MIER2, LAMA1, MALRD1, FAM169A, POU2F2, AC006449.6, RN7SL184P, TNIP1,
ENSG00000258074, ENSG00000225911, YPEL3-DT, TRAJ19, RNF125, AC099567.1, PLXNB3, MIR32, AL359636.1, INTS6L, YAF2, LINC01108, RPL21P68, CSMD1, ERCC1, LVRN, AC091820.2, AC016396.2, ENSG00000235592, AL158847.1, LINC01931, RN7SKP199, AL356108.1, KLHL25P1, ZNF180,
ENSG00000275294, AC108704.1, ENSG00000260240, MARVELD1, ENSG00000266120, NEDD8-MDP1, AGAP1, RNU6-188P, GRB14, RNA5SP101, MIR374A, NUP62CL, SLC2A5, ENSG00000267733, AC008972.1, PARP14, TRAJ10, PTMS, ADCK2, ENSG00000271888, MIR1305, ENSG00000233588, RNA5SP390, GCC2, ENSG00000230053,
OVOL2, MIR451B, ENSG00000248799, RASSF1, AC073283.2, C2orf68, AC067852.3, ENSG00000224063, ENSG00000227785, ZNF582-DT, ENSG00000259983, ANKRD30A, PLIN1, ZNF98, ENSG00000277040, LOC105373220, SLC5A9, ENSG00000254027, PTGS2, PDCD2L, TMEM265, AC079362.1, DYNLT3, C5orf63, RNU2-53P,
PRDM6-AS1, GAS2L1, TMEM143, C20orf144, RNU6-152P, LRRC45, ENSG00000280060, JARID2-AS1, CDC14B, LINC02271, PYCR2, RPLP1P9, PHETA2, MIR548AO, LINC02440, MIR196A1, ENSG00000270435, ENSG00000249689, PTPRS, EGR4, PCNT, AKAP11, AC090589.3, ENSG00000256347, IGHV1-67,
CBR4, RTN2, GPR63, SNORD115-46, RPSAP38, ENSG00000280308, ENSG00000283108, ENSG00000213362, TSR3, GTF2IRD1P1, RCAN3, ENSG00000274272, NPHP3-AS1, GULP1, AC087623.1, ENSG00000227416, GUSBP5, SH2D6, DDX11, MIR4305, RNA5SP125, AL049869.2, CAPN8, NT5C3B, GLIS1

Factor: FOXA2 (forkhead box A2)
